PURG (purine rich element binding protein G)
Homo sapiens, ChEA3 tissue library, ovary

Content: genes co-expressed with the factor in samples of this tissue

Co-expressed genes (300):
KLHL13, POGLUT2, DNER, SP9, SCIN, DMRTA2, HAVCR1, BICC1, NALF1, OGFRL1, C12orf75, POU3F2, ATP5PBP2, SRGN, IGFBP7, NKX6-3, GALNT11, NDUFB4P8, SMTNL2, GALNT14, RELN, ADAM9, NPNT, FXYD2, LANCL1,
ACO1, VSTM2B, SNX10, SLC1A1, GULP1, ITGB1, FAM199X, ADGRG6, FXYD6-FXYD2, NKX2-4, ADAM21, MSX2, HOXA10, GLS, BFSP1, AP1S2, RPL7AP28, MATCAP2, GLRB, MICU1, SPNS2, RP11-111F5.2, TFAP2B, BARX1, FAT1,
WWC2, GAS2L3, APP, TMED5, KIFBP, LAMA1, ACOT9, CYS1, GDA, IKBIP, FIBCD1, OPN3, OTUB2, GINM1, KCNIP1, ACBD5, IFNWP19, PGAM1, PARD3, COL4A1, CRYZ, B4GAT1, LAMB1, POU3F3, AK5,
CHUK, USP46, VEZT, CRIM1, SLC2A13, RPL23AP10, SEPTIN10, P3H2, MYOF, RDH10, NPPC, PCDH20, ZNF816-ZNF321P, SGPP1, NQO1, FAM47B, FLRT3, AC008427.2, DPY19L1, ITGAV, P4HA1, MINDY3, CYTL1, SFRP1, PON2,
HMSD, MINPP1, TTBK2, PCYOX1, PTPRM, SEC23A, PLCXD2, MCTP1, STRADB, EPDR1, CDC50A, CEP44, RP1-169K13.3, PEG10, RP11-356M20.1, EML1, CAV2, UBASH3B, AK4P3, SH2D5, EXOC5, AKR1B1, TGFA, SPAG9, LRATD2,
TLCD4, LAMC1, SLC16A4, TBC1D12, EREG, DCP2, TNFRSF10B, ANO10, APAF1, TM4SF18, DKK3, AC010970.2, BIVM, BMP6P1, RHOB, HKDC1, C1DP1, C6orf120, EIF4A2P2, SPNS3, WDR47, HDGFP1, MTMR9, SEMA3C, HOXA9,
TRNP1, CPOX, TMEM178B, UBE2Q2, VCAN, HOXA1, CARMIL1, RP11-413E6.11, GS1-259H13.13, DNAJC25-GNG10, HSPA4L, BNIP3, IDE, RPS15P9, HSBP1, NCOA4, PADI3, COPS4, SEMA4F, PAQR5, TUSC3, ERLIN1, PDGFC, SLC39A10, ITGB3,
TPM1, PLEKHA1, TMED7, SEPTIN11, GABARAPL1, HABP4, USH1C, RPL23AP49, MICU3, LOXL2, HACD3, DCPH1, PAM, SAP30, PROS1, PNMA2, NPM2, SLC16A6, TMEM263, BBS7, AMIGO2, CNTNAP1, HOXA10-HOXA9, DDX50, LL0XNC01-240C2.1,
ZNF25, CASD1, PDK4, JPT2, SERP2, HMX2, SPP1, ANKRD34B, DENND5A, ABCA3, RP11-402G3.3, CD24, MCU, BDNF, TM2D2, KRT223P, PTPN9, CEACAMP5, RAB8B, RP11-427E4.1, IQCJ-SCHIP1, KCNJ16, VN1R81P, EDIL3, TMX2P1,
DDIT4, CLTRN, RNF182, AC007326.9, RAB32, WSCD1, HOXA5, RIMBP3C, MTCL1, OTUD3, ELOVL7, ALCAM, CDKN1A, PI4K2A, CRYM, PRDX3, COMMD8, PLPP1, IGLVV-58, NF2, LL22NC03-30E12.13, RAB9A, GLUD1, CH507-42P11.8, MRC2,
HPS5, TMEM50A, F2R, LCA5, KRT27, APBB1IP, TMEFF1, WDR35, PFKFB3, LDHA, MIB1, ATAD1, DCDC2, SLF2, ADAM10, RAP1GDS1, SYT14, REEP3, NID2, SLC4A7, SOAT1, CMPK1, IARS2, DNMT3B, FBXO8,
HEXB, MSANTD4, WASHC4, GNAQ, MTMR6, FGF2, LACTB, ATP2C1, TRPC4, DYNLT2, PLS3, PRKAG2, CUL2, DUSP3, GPX7, NOC3L, CSGALNACT1, BTRC, PTTG1IP, RP11-451F20.1, GGT4P, COBLL1, DPY19L2, RAB11A, CA5B
